SHANK3 (Homo sapiens): relations recorded in curated interaction databases

SHANK3 interacts with ABCC2 (BioGRID) [PMID 21988832]; ABI1 (IntAct/BioGRID) [PMID 21653829]; ABI2 (IntAct/BioGRID) [PMID 21653829]; ABL1 (IntAct) [PMID 17474147]; ACE2 (IntAct/BioGRID) [PMID 34835087, 888800000366]; ACTN1 (IntAct/BioGRID) [PMID 21653829]; ACTN2 (IntAct/BioGRID) [PMID 21653829]; ADGRL1 (IntAct/BioGRID) [PMID 21653829]; AGAP7P (IntAct/BioGRID) [PMID 21653829]; ALDOA (IntAct/BioGRID) [PMID 21653829]; ANKRD35 (IntAct/BioGRID) [PMID 21653829]; APP (IntAct/BioGRID) [PMID 21653829]; ARHGAP12 (BioGRID) [PMID 33961781]; ARHGAP44 (IntAct/BioGRID) [PMID 21653829]; ARHGEF7 (IntAct/BioGRID) [PMID 12626503, 21653829]; ARPC2 (IntAct/BioGRID) [PMID 21653829]; ARPC5L (IntAct/BioGRID) [PMID 21653829]; ATN1 (IntAct/BioGRID) [PMID 21653829]; BAIAP2 (IntAct/BioGRID) [PMID 21653829]; BAIAP2L1 (IntAct/DIP) [PMID 21098279]; BTF3 (BioGRID) [PMID 33644029]; C1QBP (IntAct/BioGRID) [PMID 21653829]; CA10 (IntAct/BioGRID) [PMID 21653829]; CACNA1D (IntAct) [PMID 30058071]; CALCOCO1 (IntAct/BioGRID) [PMID 21653829].
SHANK3 interacts with CAMK2B (IntAct/BioGRID) [PMID 21653829]; CCT3 (IntAct/BioGRID) [PMID 21653829]; CENPJ (IntAct/BioGRID) [PMID 21653829]; CEP72 (IntAct/BioGRID) [PMID 21653829]; CHCHD3 (IntAct/BioGRID) [PMID 30021884]; CIBAR1 (IntAct/BioGRID) [PMID 21653829]; CLTA (IntAct/BioGRID) [PMID 21653829]; CLU (IntAct/BioGRID) [PMID 21653829]; CNKSR2 (HPRD) [PMID 16637659]; COPS5 (BioGRID) [PMID 21988832]; COPS6 (IntAct/BioGRID) [PMID 21653829]; COQ5 (IntAct/BioGRID) [PMID 21653829]; CRELD1 (IntAct/BioGRID) [PMID 21653829]; CRK (IntAct) [PMID 17474147]; CRKL (BioGRID) [PMID 21988832]; CSNK1D (IntAct/BioGRID) [PMID 21653829]; CSNK2B (BioGRID) [PMID 21988832]; CTTN (IntAct/BioGRID) [PMID 21653829]; CYP51A1 (IntAct/BioGRID) [PMID 21653829]; CYTIP (IntAct/BioGRID) [PMID 21653829]; DBNL (IntAct/BioGRID) [PMID 21653829]; DCTN2 (IntAct/BioGRID) [PMID 21653829]; DDB1 (IntAct/BioGRID) [PMID 21653829]; DLGAP1 (IntAct/BioGRID) [PMID 10527873, 20573181, 21653829]; DLGAP2 (IntAct/BioGRID) [PMID 10527873, 21653829].
SHANK3 interacts with DLGAP3 (IntAct/BioGRID) [PMID 10527873, 21653829]; DLGAP4 (IntAct/BioGRID) [PMID 10527873, 21653829]; DNAJA3 (IntAct/BioGRID) [PMID 21653829]; DNM2 (IntAct/BioGRID) [PMID 21653829]; EFEMP1 (IntAct/BioGRID) [PMID 21653829]; EFEMP2 (IntAct/BioGRID) [PMID 21653829]; EID1 (IntAct/BioGRID) [PMID 21653829]; ELAVL1 (IntAct/BioGRID) [PMID 21653829]; ERI3 (IntAct/BioGRID) [PMID 21653829]; FAM13A (IntAct/BioGRID) [PMID 21653829]; FBXO7 (IntAct/BioGRID) [PMID 21653829]; FKBP8 (IntAct/BioGRID) [PMID 21653829]; FLNA (IntAct/BioGRID) [PMID 21653829]; FRS3 (IntAct/BioGRID) [PMID 21653829]; FRYL (IntAct/BioGRID) [PMID 21653829]; FYN (IntAct) [PMID 17474147]; GAPDH (IntAct/BioGRID) [PMID 21653829]; GOT1 (IntAct/BioGRID) [PMID 21653829]; GPR162 (IntAct/BioGRID) [PMID 21653829]; GPS1 (IntAct/BioGRID) [PMID 21653829]; GRB2 (IntAct/BioGRID) [PMID 17474147, 21988832]; GRM4 (IntAct) [PMID 31585087]; GRN (IntAct/BioGRID) [PMID 21653829]; HAGH (IntAct/BioGRID) [PMID 21653829]; HECW1 (IntAct/BioGRID) [PMID 21653829].
SHANK3 interacts with HGS (IntAct/BioGRID) [PMID 21653829]; HNRNPC (IntAct/BioGRID) [PMID 21653829]; HNRNPK (IntAct/BioGRID) [PMID 21653829]; HOMER3 (IntAct/BioGRID) [PMID 21653829]; ICA1 (IntAct/BioGRID) [PMID 21653829]; IFNA1 (IntAct) [PMID 31585087]; IFNA13 (IntAct) [PMID 31585087]; IGSF9 (IntAct/BioGRID) [PMID 21653829]; ITGBL1 (IntAct/BioGRID) [PMID 21653829]; ITSN1 (IntAct/BioGRID) [PMID 21653829]; JAG2 (IntAct/BioGRID) [PMID 21653829]; KCNJ15 (IntAct) [PMID 31585087]; KHDRBS1 (BioGRID) [PMID 21653829]; KHDRBS3 (IntAct/BioGRID) [PMID 21653829]; KIAA0232 (IntAct/BioGRID) [PMID 21653829]; KIF2A (IntAct) [PMID 31585087]; LINGO1 (IntAct/BioGRID) [PMID 21653829]; LRRC73 (IntAct/BioGRID) [PMID 21653829]; LTBP3 (IntAct/BioGRID) [PMID 21653829]; LTBP4 (IntAct/BioGRID) [PMID 21653829]; LZTS2 (IntAct/BioGRID) [PMID 21653829]; LZTS3 (IntAct/BioGRID) [PMID 21653829]; MAPK1 (BioGRID) [PMID 21988832]; MBIP (IntAct/BioGRID) [PMID 21653829]; MBOAT7 (IntAct/BioGRID) [PMID 21653829].
SHANK3 interacts with MCRS1 (IntAct/BioGRID) [PMID 21653829]; MDH2 (IntAct/BioGRID) [PMID 21653829]; MEGF10 (IntAct/BioGRID) [PMID 21653829]; MEGF11 (IntAct/BioGRID) [PMID 21653829]; MEGF6 (IntAct/BioGRID) [PMID 21653829]; MIPOL1 (IntAct/BioGRID) [PMID 21653829]; MRM3 (IntAct/BioGRID) [PMID 21653829]; MT-CO2 (IntAct/BioGRID) [PMID 21653829]; MT-ND6 (IntAct/BioGRID) [PMID 21653829]; MYO5B (IntAct/BioGRID) [PMID 21653829]; N4BP3 (IntAct/BioGRID) [PMID 21653829]; NCK1 (IntAct/BioGRID) [PMID 17474147, 21988832]; NCKIPSD (IntAct/BioGRID) [PMID 21653829]; NEFL (IntAct/BioGRID) [PMID 21653829]; NELL2 (IntAct/BioGRID) [PMID 21653829]; NGRN (IntAct/BioGRID) [PMID 21653829]; NOTCH1 (BioGRID) [PMID 21653829]; NOTCH2 (IntAct/BioGRID) [PMID 21653829]; NOTCH2NLA (IntAct/BioGRID) [PMID 21653829]; NOTCH3 (IntAct/BioGRID) [PMID 21653829]; NR1D1 (IntAct/BioGRID) [PMID 21653829]; NRBF2 (IntAct/BioGRID) [PMID 21653829]; NUMA1 (BioGRID) [PMID 35271311]; PAX6 (HPRD) [PMID 16637659]; PDHB (IntAct/BioGRID) [PMID 21653829].
SHANK3 interacts with PFKL (IntAct/BioGRID) [PMID 21653829]; PHF12 (IntAct/BioGRID) [PMID 21653829]; PHLDB1 (IntAct/BioGRID) [PMID 21653829]; PICK1 (IntAct/BioGRID) [PMID 21653829]; PIK3R1 (IntAct) [PMID 17474147]; PLCG1 (IntAct) [PMID 17474147]; PLEKHA4 (IntAct/BioGRID) [PMID 21653829]; PPHLN1 (IntAct/BioGRID) [PMID 21653829]; PPP1CC (BioGRID) [PMID 23080069]; PPP1R13L (IntAct/BioGRID) [PMID 21653829]; PPP1R9B (IntAct/BioGRID) [PMID 21653829]; PPP2R3B (IntAct/BioGRID) [PMID 21653829]; PRC1 (IntAct/BioGRID) [PMID 30021884]; PRKAB2 (BioGRID) [PMID 31900314]; PRMT2 (IntAct/BioGRID) [PMID 21653829, 26186194, 28514442, 33961781]; PRNP (BioGRID) [PMID 36543142]; PSMD4 (IntAct/BioGRID) [PMID 21653829]; QSOX1 (IntAct/BioGRID) [PMID 21653829]; RBM5 (IntAct/BioGRID) [PMID 21653829]; RPL3 (IntAct/BioGRID) [PMID 21653829]; RPS6KA1 (BioGRID) [PMID 30726710]; RTN3 (IntAct/BioGRID) [PMID 21653829]; RUNDC3A (IntAct/BioGRID) [PMID 21653829]; SCYL3 (IntAct/BioGRID) [PMID 21653829]; SETD2 (IntAct/BioGRID) [PMID 21653829].
SHANK3 interacts with SH3GL2 (IntAct/BioGRID) [PMID 21653829]; SH3GL3 (IntAct/BioGRID) [PMID 21653829]; SHANK1 (IntAct/BioGRID) [PMID 20573181, 21653829, 23897824]; SHARPIN (IntAct/BioGRID) [PMID 21653829]; SIPA1 (IntAct/BioGRID) [PMID 21653829]; SIRT2 (IntAct/BioGRID) [PMID 21653829]; SLC48A1 (IntAct/BioGRID) [PMID 21653829]; SNRPN (IntAct/BioGRID) [PMID 21653829]; SORBS2 (IntAct/BioGRID) [PMID 21653829]; SORBS3 (BioGRID) [PMID 21653829]; SPAG5 (IntAct/BioGRID) [PMID 21653829]; SPTAN1 (BioGRID) [PMID 11509555]; SRC (IntAct) [PMID 17474147]; SRSF9 (IntAct/BioGRID) [PMID 21653829]; STK32C (IntAct/BioGRID) [PMID 21653829]; SYNGAP1 (IntAct/BioGRID) [PMID 21653829]; SYT5 (IntAct/BioGRID) [PMID 21653829]; TANK (IntAct) [PMID 21653829]; TCF25 (IntAct/BioGRID) [PMID 21653829]; TDRD7 (IntAct/BioGRID) [PMID 21653829]; TFIP11 (IntAct/BioGRID) [PMID 21653829]; THRAP3 (IntAct/BioGRID) [PMID 21653829]; TMEM14C (IntAct/BioGRID) [PMID 21653829]; TNIP2 (IntAct/BioGRID) [PMID 21653829]; TP53 (BioGRID) [PMID 32807901].
SHANK3 interacts with TRAF3 (IntAct/BioGRID) [PMID 21653829]; TRIM27 (IntAct/BioGRID) [PMID 21653829]; TRIM9 (IntAct/BioGRID) [PMID 21653829]; TRIP10 (IntAct/BioGRID) [PMID 21653829]; TSG101 (IntAct/BioGRID) [PMID 21653829]; TUBA1C (IntAct/BioGRID) [PMID 21653829]; UCHL1 (IntAct/BioGRID) [PMID 21653829]; USP8 (BioGRID) [PMID 29735556]; VIM (IntAct/BioGRID) [PMID 21653829]; VIRMA (BioGRID) [PMID 29507755]; VPS18 (IntAct/BioGRID) [PMID 21653829]; WWP1 (IntAct/BioGRID) [PMID 21653829]; ZCCHC2 (IntAct/BioGRID) [PMID 21653829].
SHANK3 is in a complex with DLG4 (CORUM) [PMID 10527873]; DLGAP1 (CORUM) [PMID 10527873].